pheromone activity
Mus musculus, miEAA, miRPathDB GO Molecular function mature

microRNAs (6):
mmu-miR-151-3p, mmu-miR-1a-3p, mmu-miR-206-3p, mmu-miR-378b, mmu-miR-463-3p, mmu-miR-677-5p
